Gene list: th1th2
Species: Homo sapiens
Database: Harmonizome dataset GeneRIF Biological Term Annotations
Set type: biological term
Association: gene-biological term associations from literature-supported statements describing functions of genes
Measurement: association by literature curation

Genes (36):
- ADRB2 (adrenoceptor beta 2)
- CAPN1 (calpain 1)
- CCL5 (C-C motif chemokine ligand 5)
- CCR5 (C-C motif chemokine receptor 5)
- CFTR (CF transmembrane conductance regulator)
- CHRNA7 (cholinergic receptor nicotinic alpha 7 subunit)
- DPP4 (dipeptidyl peptidase 4)
- FOXP3 (forkhead box P3)
- GATA3 (GATA binding protein 3)
- GH1 (growth hormone 1)
- HLA-DRB1 (major histocompatibility complex, class II, DR beta 1)
- HLX (H2.0 like homeobox)
- HP (haptoglobin)
- IDO1 (indoleamine 2,3-dioxygenase 1)
- IFNG (interferon gamma)
- IGF1 (insulin like growth factor 1)
- IL12B (interleukin 12B)
- IL13 (interleukin 13)
- IL18 (interleukin 18)
- IL2 (interleukin 2)
- IL4 (interleukin 4)
- KLRC1 (killer cell lectin like receptor C1)
- LTF (lactotransferrin)
- MAGEA6 (MAGE family member A6)
- PRL (prolactin)
- PTPRC (protein tyrosine phosphatase receptor type C)
- SIGIRR (single Ig and TIR domain containing)
- SOCS3 (suppressor of cytokine signaling 3)
- STAT4 (signal transducer and activator of transcription 4)
- STAT6 (signal transducer and activator of transcription 6)
- TBX21 (T-box transcription factor 21)
- TIMP3 (TIMP metallopeptidase inhibitor 3)
- TLR2 (toll like receptor 2)
- TLR9 (toll like receptor 9)
- TNFRSF8 (TNF receptor superfamily member 8)
- TREM1 (triggering receptor expressed on myeloid cells 1)
